Relations of Homo sapiens MATK in curated interaction databases, through Pathway Commons

MATK interacts with AKT1 (BioGRID) [PMID 19299420]; AR (IntAct/BioGRID) [PMID 24728074]; BACE2 (IntAct) [PMID 32814053]; BRCA1 (BioGRID) [PMID 23901102]; CACNA1A (IntAct/BioGRID) [PMID 21078624]; CD36 (BioGRID/HPRD) [PMID 9171348]; CDC37 (IntAct) [PMID 25036637]; CSK (IntAct/BioGRID) [PMID 28514442, 33961781]; EGFR (BioGRID) [PMID 9461599]; ERBB2 (IntAct/BioGRID/HPRD) [PMID 9461599, 12122014, 16273093]; ERBB3 (BioGRID) [PMID 22973453]; ERBB4 (BioGRID) [PMID 22973453]; EWSR1 (IntAct/BioGRID/HPRD) [PMID 16189514]; FRS3 (IntAct/BioGRID) [PMID 25814554]; HSP90AA1 (BioGRID) [PMID 22939624]; HSP90AB1 (IntAct) [PMID 22939624]; HSPA5 (BioGRID) [PMID 19299420]; HSPA9 (BioGRID) [PMID 19299420]; IGF1R (BioGRID) [PMID 21799000]; ILK (BioGRID) [PMID 19299420]; KIT (BioGRID/HPRD) [PMID 7536744, 9038210]; KLK6 (IntAct) [PMID 32814053]; LRRK1 (IntAct/BioGRID) [PMID 24947832, 29513927]; LRRK2 (IntAct/BioGRID) [PMID 24510904, 24947832]; LYN (HPRD) [PMID 9171348].
MATK interacts with MET (IntAct/BioGRID) [PMID 24728074]; NOC3L (IntAct/BioGRID) [PMID 30021884]; NTRK1 (BioGRID/HPRD) [PMID 10329710]; NUDCD2 (BioGRID) [PMID 32665550]; PTK2B (IntAct/HPRD) [PMID 12063569]; PTPRD (BioGRID) [PMID 22305495]; PXN (BioGRID/HPRD) [PMID 10080957]; SFN (IntAct) [PMID 36931259]; SIRPA (BioGRID) [PMID 17999719, 19299420, 21799000]; SMURF1 (BioGRID) [PMID 20804422]; SRC (BioGRID/HPRD) [PMID 7530249]; YWHAE (IntAct) [PMID 36931259].